Organism: Homo sapiens
Source: Enrichr library BioPlex 2017
Set type: proteins that physically interact with the named protein or belong to its complex
Resource: http://bioplex.hms.harvard.edu/

Genes (31):
DSG4 VSIG8 HEPHL1 RAB25 SELENBP1 SCEL SH3BP5 ETNK2 IFIT2 CALHM4 PADI3 CHML DNPEP FAM217B LRRC15 SERPINB5 SH3BP5L RAB11FIP2 RAB11FIP1 H2AC11 WDR44 LYG2 NT5C3A CHM S100A3
BSPRY DUSP14 RAB11FIP5 CALML3 PLCD1 RBM42

Set: RAB11B
